MASOPROCOL
Homo sapiens, DGIdb

Targets (46):
- AFP (alpha fetoprotein): NCI
- ALDH1A1 (aldehyde dehydrogenase 1 family member A1): DTC
- ALOX15 (arachidonate 15-lipoxygenase): DTC
- ALOX15B (arachidonate 15-lipoxygenase type B): DTC
- ALOX5 (arachidonate 5-lipoxygenase): NCI
- AR (androgen receptor): DTC
- ATXN2 (ataxin 2): DTC
- BCL2 (BCL2 apoptosis regulator): NCI
- CBX1 (chromobox 1): DTC
- CSF2 (colony stimulating factor 2): NCI
- CYP2C19 (cytochrome P450 family 2 subfamily C member 19): DTC
- CYP2C9 (cytochrome P450 family 2 subfamily C member 9): DTC
- CYP2D6 (cytochrome P450 family 2 subfamily D member 6 (gene/pseudogene)): DTC
- CYP3A4 (cytochrome P450 family 3 subfamily A member 4): DTC
- EHMT2 (euchromatic histone lysine methyltransferase 2): DTC
- ERBB2 (erb-b2 receptor tyrosine kinase 2): TTD
- ESR1 (estrogen receptor 1): DTC
- FEN1 (flap structure-specific endonuclease 1): DTC
- GFAP (glial fibrillary acidic protein): NCI
- GLA (galactosidase alpha): DTC
- GMNN (geminin DNA replication inhibitor): DTC
- HPGD (15-hydroxyprostaglandin dehydrogenase): DTC
- HSD17B10 (hydroxysteroid 17-beta dehydrogenase 10): DTC
- HSP90AA1 (heat shock protein 90 alpha family class A member 1): DTC
- HSP90AB1 (heat shock protein 90 alpha family class B member 1): DTC
- HSPA4 (heat shock protein family A (Hsp70) member 4): NCI
- KDM4A (lysine demethylase 4A): DTC
- KDM4E (lysine demethylase 4E): DTC
- MAPK10 (mitogen-activated protein kinase 10): NCI
- MAPT (microtubule associated protein tau): DTC
- MPHOSPH8 (M-phase phosphoprotein 8): DTC
- NFKB1 (nuclear factor kappa B subunit 1): DTC
- PLAU (plasminogen activator, urokinase): NCI
- POLB (DNA polymerase beta): DTC
- POLH (DNA polymerase eta): DTC
- POLI (DNA polymerase iota): DTC
- POLK (DNA polymerase kappa): DTC
- RECQL (RecQ like helicase): DTC
- RGS4 (regulator of G protein signaling 4): DTC
- THPO (thrombopoietin): DTC
- TNF (tumor necrosis factor): NCI
- TP53 (tumor protein p53): DTC
- TRPV1 (transient receptor potential cation channel subfamily V member 1): NCI
- TTR (transthyretin): DTC
- VDR (vitamin D receptor): DTC
- WRN (WRN RecQ like helicase): DTC
